liothyronine TTD 00008994
Homo sapiens, Enrichr library DSigDB

Set type: genes related to a drug: targets, kinase assay hits, perturbation signatures and literature links
Resource: http://tanlab.ucdenver.edu/DSigDB/DSigDBv1.0/

Genes (21):
- AHR (aryl hydrocarbon receptor)
- CYP1A2 (cytochrome P450 family 1 subfamily A member 2)
- CYP2C19 (cytochrome P450 family 2 subfamily C member 19)
- CYP2C9 (cytochrome P450 family 2 subfamily C member 9)
- CYP2D6 (cytochrome P450 family 2 subfamily D member 6 (gene/pseudogene))
- CYP3A4 (cytochrome P450 family 3 subfamily A member 4)
- ESR1 (estrogen receptor 1)
- ESRRG (estrogen related receptor gamma)
- HNF4A (hepatocyte nuclear factor 4 alpha)
- NPY1R (neuropeptide Y receptor Y1)
- NR3C1 (nuclear receptor subfamily 3 group C member 1)
- NR4A2 (nuclear receptor subfamily 4 group A member 2)
- NR5A1 (nuclear receptor subfamily 5 group A member 1)
- NR5A2 (nuclear receptor subfamily 5 group A member 2)
- PPARG (peroxisome proliferator activated receptor gamma)
- RARA (retinoic acid receptor alpha)
- RARB (retinoic acid receptor beta)
- RORA (RAR related orphan receptor A)
- RORC (RAR related orphan receptor C)
- THRA (thyroid hormone receptor alpha)
- THRB (thyroid hormone receptor beta)
